Organism: Mus musculus (genes given as human orthologs)
Source: Harmonizome dataset MPO Gene-Phenotype Associations
Set type: phenotype
Association: gene-phenotype associations from phenotyping studies of knockout mice
Measurement: association by various assays depending on phenotype

Genes (78):
- AXIN1 (axin 1)
- BMP5 (bone morphogenetic protein 5)
- BMPER (BMP binding endothelial regulator)
- CDX2 (caudal type homeobox 2)
- CHUK (component of inhibitor of nuclear factor kappa B kinase complex)
- CSF1 (colony stimulating factor 1)
- CYLD (CYLD lysine 63 deubiquitinase)
- CYP26A1 (cytochrome P450 family 26 subfamily A member 1)
- CYP51A1 (cytochrome P450 family 51 subfamily A member 1)
- DACT1 (dishevelled binding antagonist of beta catenin 1)
- DLL1 (delta like canonical Notch ligand 1)
- DLL3 (delta like canonical Notch ligand 3)
- DOT1L (DOT1 like histone lysine methyltransferase)
- EPHA2 (EPH receptor A2)
- FGF3 (fibroblast growth factor 3)
- FGF9 (fibroblast growth factor 9)
- FGFR1 (fibroblast growth factor receptor 1)
- FGFR3 (fibroblast growth factor receptor 3)
- FZD7 (frizzled class receptor 7)
- G3BP1 (G3BP stress granule assembly factor 1)
- GDF11 (growth differentiation factor 11)
- GUSB (glucuronidase beta)
- HES7 (hes family bHLH transcription factor 7)
- HFE (homeostatic iron regulator)
- IGF2R (insulin like growth factor 2 receptor)
- IHH (Indian hedgehog signaling molecule)
- IRF6 (interferon regulatory factor 6)
- IRS1 (insulin receptor substrate 1)
- JDP2 (Jun dimerization protein 2)
- LEPR (leptin receptor)
- LFNG (LFNG O-fucosylpeptide 3-beta-N-acetylglucosaminyltransferase)
- LMX1A (LIM homeobox transcription factor 1 alpha)
- LRP6 (LDL receptor related protein 6)
- MAP3K7 (mitogen-activated protein kinase kinase kinase 7)
- MESP2 (mesoderm posterior bHLH transcription factor 2)
- MTHFR (methylenetetrahydrofolate reductase)
- MYC (MYC proto-oncogene, bHLH transcription factor)
- MYSM1 (Myb like, SWIRM and MPN domains 1)
- NDFIP1 (Nedd4 family interacting protein 1)
- NKX3-2 (NK3 homeobox 2)
- NOTO (notochord homeobox)
- NPPC (natriuretic peptide C)
- NPR2 (natriuretic peptide receptor 2)
- NSDHL (NAD(P) dependent 3-beta-hydroxysteroid dehydrogenase NSDHL)
- PAPPA2 (pappalysin 2)
- PAPSS2 (3'-phosphoadenosine 5'-phosphosulfate synthase 2)
- PARD3 (par-3 family cell polarity regulator)
- PAX1 (paired box 1)
- PHEX (phosphate regulating endopeptidase X-linked)
- POFUT1 (protein O-fucosyltransferase 1)
- POR (cytochrome p450 oxidoreductase)
- PSEN1 (presenilin 1)
- PTCH1 (patched 1)
- RIPK4 (receptor interacting serine/threonine kinase 4)
- RIPPLY2 (ripply transcriptional repressor 2)
- ROR2 (ROR family WNT receptor 2)
- RPL24 (ribosomal protein L24)
- RPL38 (ribosomal protein L38)
- SELENOP (selenoprotein P)
- SESTD1 (SEC14 and spectrin domain containing 1)
- SFN (stratifin)
- SLC13A1 (solute carrier family 13 member 1)
- SOX9 (SRY-box transcription factor 9)
- SSBP3 (single stranded DNA binding protein 3)
- TACC3 (transforming acidic coiled-coil containing protein 3)
- TBX6 (T-box transcription factor 6)
- TBXT (T-box transcription factor T)
- TCF15 (transcription factor 15)
- TFPI (tissue factor pathway inhibitor)
- THRA (thyroid hormone receptor alpha)
- THRB (thyroid hormone receptor beta)
- TRIP13 (thyroid hormone receptor interactor 13)
- TWSG1 (twisted gastrulation BMP signaling modulator 1)
- VANGL2 (VANGL planar cell polarity protein 2)
- WNT5A (Wnt family member 5A)
- XRCC2 (X-ray repair cross complementing 2)
- ZBTB16 (zinc finger and BTB domain containing 16)
- ZIC3 (Zic family zinc finger 3)

Gene set: short tail
reduced length of tail compared to control (Mammalian Phenotype Ontology, MP_0000592)
Link: http://www.informatics.jax.org/searches/Phat.cgi?id=MP:0000592
